GDP-mannose metabolic process
Danio rerio, Gene Ontology annotations

The chemical reactions and pathways involving GDP-mannose, a substance composed of mannose in glycosidic linkage with guanosine diphosphate.

Identifier: GO:0019673
Synonyms: GDP-mannose metabolism
Parent terms: is a nucleotide-sugar metabolic process
Child terms with annotated genes: GDP-mannose biosynthetic process (4); 'de novo' GDP-L-fucose biosynthetic process (1)
Aspect: biological process
Evidence codes: IEA electronic annotation

Genes annotated directly (1):
- gmds (GDP-mannose 4,6-dehydratase): involved in, IEA

Further genes annotated to more specific terms (4):
gmppaa, gmppab, gmppb, pmm1
